AFURESERTIB
Homo sapiens, Probes & Drugs

Targets (12):
- AKT1 (AKT serine/threonine kinase 1): inhibitor; drug target
- AKT2 (AKT serine/threonine kinase 2): inhibitor; biochemical pActivity 8.7; cellular pActivity 8.0
- AKT3 (AKT serine/threonine kinase 3): inhibitor; biochemical pActivity 8.59; cellular pActivity 8.8
- CIT (citron rho-interacting serine/threonine kinase): biochemical pActivity 5.37
- PKN1 (protein kinase N1): biochemical pActivity 6.06
- PRKACA (protein kinase cAMP-activated catalytic subunit alpha): biochemical pActivity 6.88
- PRKACB (protein kinase cAMP-activated catalytic subunit beta): biochemical pActivity 6.68
- PRKCA (protein kinase C alpha): biochemical pActivity 4.67
- PRKCB (protein kinase C beta): biochemical pActivity 5.31
- PRKD2 (protein kinase D2): biochemical pActivity 5.41
- ROCK1 (Rho associated coiled-coil containing protein kinase 1): biochemical pActivity 5.67
- ROCK2 (Rho associated coiled-coil containing protein kinase 2): biochemical pActivity 5.33
